# Tn polyagglutination syndrome

Organism: Homo sapiens
Source: Alliance of Genome Resources disease annotations
Evidence codes: IAGP association of genotype and phenotype

A hematopoietic system disease that is characterized by red blood cells that agglutinate upon exposure to almost all human sera, but not to autologous serum or the sera of newborns and has material basis in somatic mutation in the C1GALT1C1 gene on chromosome Xq24.

Associated genes (1):
- C1GALT1C1 (C1GALT1 specific chaperone 1): implicated, IAGP

Identifier: DOID:0080520
Synonyms: Galactosyltransferase Deficiency; POLYAGGLUTINABLE ERYTHROCYTE SYNDROME; TN POLYAGGLUTINATION SYNDROME, SOMATIC; TNPS; Tn Syndrome
Parent terms: is a syndrome; is a polyagglutination
